Organism: Bos taurus
Source: Gene Ontology annotations
Aspect: biological process
Evidence codes: IBA biological aspect of ancestor

Genes annotated directly (1):
- GFAP (glial fibrillary acidic protein): involved in, IBA

Further genes annotated to more specific terms (3):
CTSA, SNCA, SNRNP70

GO term: regulation of chaperone-mediated autophagy
Any process that modulates the frequency, rate or extent of chaperone-mediated autophagy.
Identifier: GO:1904714
Parent terms: is a regulation of autophagy; is a regulation of protein catabolic process
Regulates: regulates chaperone-mediated autophagy
Child terms with annotated genes: negative regulation of chaperone-mediated autophagy (3)
